mammary duct terminal end bud growth
Homo sapiens, miEAA, miRPathDB GO Biological process mature

microRNAs (1):
hsa-miR-148b-3p
